Organism: Drosophila melanogaster
Source: Gene Ontology annotations
Aspect: biological process
Evidence codes: IMP mutant phenotype

Genes annotated directly (1):
- Sik3 (Salt-inducible kinase 3): involved in, IMP PMID:28132818

GO term: positive regulation of pentose-phosphate shunt
Any process that activates or increases the frequency, rate or extent of pentose-phosphate shunt.
Identifier: GO:1905857
Parent terms: is a regulation of pentose-phosphate shunt; is a positive regulation of purine nucleotide metabolic process
Regulates: positively regulates pentose-phosphate shunt
